# hsa-miR-4695-3p

Organism: Homo sapiens
Source: Harmonizome dataset TargetScan Predicted Conserved microRNA Targets
Set type: microRNA
Association: target gene-microRNA associations predicted using conserved miRNA seed sequences
Measurement: association by computational motif search

Genes (145):
- CLLU1 (chronic lymphocytic leukemia up-regulated 1)
- E2F6 (E2F transcription factor 6)
- NBEA (neurobeachin)
- MYCL (MYCL proto-oncogene, bHLH transcription factor)
- FAM47E (family with sequence similarity 47 member E)
- SDC2 (syndecan 2)
- PJA2 (praja ring finger ubiquitin ligase 2)
- OTX2 (orthodenticle homeobox 2)
- RAB29 (RAB29, member RAS oncogene family)
- FARP1 (FERM, ARH/RhoGEF and pleckstrin domain protein 1)
- EMP2 (epithelial membrane protein 2)
- SLC36A4 (solute carrier family 36 member 4)
- EIF4E2 (eukaryotic translation initiation factor 4E family member 2)
- LCOR (ligand dependent nuclear receptor corepressor)
- SNRNP27 (small nuclear ribonucleoprotein U4/U6.U5 subunit 27)
- LBH (LBH regulator of Wnt signaling pathway)
- DGAT2 (diacylglycerol O-acyltransferase 2)
- SLC60A1 (solute carrier family 60 member 1)
- CEP112 (centrosomal protein 112)
- GNB4 (G protein subunit beta 4)
- CALB1 (calbindin 1)
- KPNA4 (karyopherin subunit alpha 4)
- HDAC9 (histone deacetylase 9)
- MYPN (myopalladin)
- HYAL3 (hyaluronidase 3)
- TGS1 (trimethylguanosine synthase 1)
- CALU (calumenin)
- RNF39 (ring finger protein 39)
- STIL (STIL centriolar assembly protein)
- NRIP1 (nuclear receptor interacting protein 1)
- PRELID2 (PRELI domain containing 2)
- ENAH (ENAH actin regulator)
- ADRA2A (adrenoceptor alpha 2A)
- FRMD4A (FERM domain containing 4A)
- ARL3 (ARF like GTPase 3)
- TRMT1L (tRNA methyltransferase 1L)
- PTPN14 (protein tyrosine phosphatase non-receptor type 14)
- SCN7A (sodium voltage-gated channel alpha subunit 7)
- TEX2 (testis expressed 2)
- ZSWIM3 (zinc finger SWIM-type containing 3)
- PPP4R3B (protein phosphatase 4 regulatory subunit 3B)
- NUDT10 (nudix hydrolase 10)
- FEZF1 (FEZ family zinc finger 1)
- FOXK1 (forkhead box K1)
- RBM25 (RNA binding motif protein 25)
- RNF34 (ring finger protein 34)
- NHLH2 (nescient helix-loop-helix 2)
- CFL2 (cofilin 2)
- ZDHHC9 (zDHHC palmitoyltransferase 9)
- GSPT2 (G1 to S phase transition 2)
- TBC1D15 (TBC1 domain family member 15)
- CTTNBP2NL (CTTNBP2 N-terminal like)
- DZIP3 (DAZ interacting zinc finger protein 3)
- RIOK3 (RIO kinase 3)
- FLRT3 (fibronectin leucine rich transmembrane protein 3)
- RARA (retinoic acid receptor alpha)
- PYGO2 (pygopus family PHD finger 2)
- GTPBP10 (GTP binding protein 10)
- GJC1 (gap junction protein gamma 1)
- INSIG2 (insulin induced gene 2)
- PIM3 (Pim-3 proto-oncogene, serine/threonine kinase)
- TMEM233 (transmembrane protein 233)
- ATXN1L (ataxin 1 like)
- GLG1 (golgi glycoprotein 1)
- MXD1 (MAX dimerization protein 1)
- LRP6 (LDL receptor related protein 6)
- KCTD9 (potassium channel tetramerization domain containing 9)
- MATR3 (matrin 3)
- LAMTOR3 (late endosomal/lysosomal adaptor, MAPK and MTOR activator 3)
- NFAT5 (nuclear factor of activated T cells 5)
- TRAF4 (TNF receptor associated factor 4)
- YTHDF2 (YTH N6-methyladenosine RNA binding protein F2)
- ISL1 (ISL LIM homeobox 1)
- NYAP2 (neuronal tyrosine-phosphorylated phosphoinositide-3-kinase adaptor 2)
- MAGEL2 (MAGE family member L2)
- WDR26 (WD repeat domain 26)
- FJX1 (four-jointed box kinase 1)
- TTBK2 (tau tubulin kinase 2)
- DCTN5 (dynactin subunit 5)
- AAK1 (AP2 associated kinase 1)
- NR2F2 (nuclear receptor subfamily 2 group F member 2)
- LEKR1 (leucine, glutamate and lysine rich 1)
- TRPS1 (transcriptional repressor GATA binding 1)
- PARS2 (prolyl-tRNA synthetase 2, mitochondrial)
- ARID1A (AT-rich interaction domain 1A)
- ATXN7 (ataxin 7)
- PRICKLE2 (prickle planar cell polarity protein 2)
- TENT5C (terminal nucleotidyltransferase 5C)
- PCBP2 (poly(rC) binding protein 2)
- TMPO (thymopoietin)
- CNNM2 (cyclin and CBS domain divalent metal cation transport mediator 2)
- ZNF618 (zinc finger protein 618)
- PPIP5K1 (diphosphoinositol pentakisphosphate kinase 1)
- SLC7A14 (solute carrier family 7 member 14)
- NAA25 (N-alpha-acetyltransferase 25, NatB auxiliary subunit)
- CHTF8 (chromosome transmission fidelity factor 8)
- SMC1A (structural maintenance of chromosomes 1A)
- DIRAS2 (DIRAS family GTPase 2)
- LGALS8 (galectin 8)
- CUL3 (cullin 3)
- TSHZ2 (teashirt zinc finger homeobox 2)
- ZFHX4 (zinc finger homeobox 4)
- LINC01465 (long independently transcribed non-coding RNA 1465)
- EIF4E3 (eukaryotic translation initiation factor 4E family member 3)
- INO80D (INO80 complex subunit D)
- SMG5 (SMG5 nonsense mediated mRNA decay factor)
- TANC2 (tetratricopeptide repeat, ankyrin repeat and coiled-coil containing 2)
- DDX3X (DEAD-box helicase 3 X-linked)
- TAFA5 (TAFA chemokine like family member 5)
- TRDMT1 (tRNA aspartic acid methyltransferase 1)
- FAM135B (family with sequence similarity 135 member B)
- SRC (SRC proto-oncogene, non-receptor tyrosine kinase)
- ARFGEF3 (ARFGEF family member 3)
- ERMP1 (endoplasmic reticulum metallopeptidase 1)
- DCLK1 (doublecortin like kinase 1)
- TXLNA (taxilin alpha)
- MOCS1 (molybdenum cofactor synthesis 1)
- RASAL2 (RAS protein activator like 2)
- NUDT4 (nudix hydrolase 4)
- SLC5A3 (solute carrier family 5 member 3)
- CTIF (cap binding complex dependent translation initiation factor)
- FGD6 (FYVE, RhoGEF and PH domain containing 6)
- LRRC15 (leucine rich repeat containing 15)
- C18orf54 (chromosome 18 open reading frame 54)
- ELK4 (ETS transcription factor ELK4)
- ETS2 (ETS proto-oncogene 2, transcription factor)
- CAMK2D (calcium/calmodulin dependent protein kinase II delta)
- PHF24 (PHD finger protein 24)
- SV2B (synaptic vesicle glycoprotein 2B)
- HMG20A (high mobility group 20A)
- RBBP4 (RB binding protein 4, chromatin remodeling factor)
- TEAD1 (TEA domain transcription factor 1)
- EEF2K (eukaryotic elongation factor 2 kinase)
- MCTP2 (multiple C2 and transmembrane domain containing 2)
- ETNK1 (ethanolamine kinase 1)
- HIPK2 (homeodomain interacting protein kinase 2)
- SYNPO2 (synaptopodin 2)
- MFAP3 (microfibril associated protein 3)
- GSK3B (glycogen synthase kinase 3 beta)
- AQP4 (aquaporin 4)
- LPP (LIM domain containing preferred translocation partner in lipoma)
- HEYL (hes related family bHLH transcription factor with YRPW motif like)
- KLHL6 (kelch like family member 6)
- LIN28A (lin-28 RNA binding posttranscriptional regulator A)
- ZNF652 (zinc finger protein 652)

Link: http://www.targetscan.org/cgi-bin/targetscan/vert_70/targetscan.cgi?mirg=hsa-miR-4695-3p
